# cysteine dioxygenase activity

Organism: Dictyostelium discoideum
Source: Gene Ontology annotations
Aspect: molecular function
Evidence codes: IBA biological aspect of ancestor; IEA electronic annotation

Catalysis of the reaction: L-cysteine + O2 = 3-sulfino-L-alanine + H+.

Genes annotated directly (1):
- DDB_G0287555 (cysteine dioxygenase): enables, IEA; IBA

Identifier: GO:0017172
Parent terms: is a oxidoreductase activity, acting on single donors with incorporation of molecular oxygen, incorporation of two atoms of oxygen
